Organism: Homo sapiens
Source: miEAA, miRTarBase mature

microRNAs (18):
hsa-miR-374c-5p, hsa-miR-345-5p, hsa-miR-301a-5p, hsa-miR-8485, hsa-miR-6780a-3p, hsa-miR-329-3p, hsa-miR-215-5p, hsa-miR-6881-3p, hsa-miR-4672, hsa-miR-603, hsa-miR-655-3p, hsa-miR-466, hsa-miR-141-5p, hsa-miR-192-5p, hsa-miR-3941, hsa-miR-362-3p, hsa-miR-7111-3p, hsa-miR-301b-5p

microRNA set: PRSS23
